# egg coat formation

Organism: Gallus gallus
Source: Gene Ontology annotations
Aspect: biological process
Evidence codes: IBA biological aspect of ancestor; IEA electronic annotation

Construction of an egg coat, a specialized extracellular matrix that surrounds the ovum of animals. The egg coat provides structural support and can play an essential role in oogenesis, fertilization and early development.

Genes annotated directly (3):
- A0A8V0ZJ05: involved in, IBA; IEA
- ZP3 (zona pellucida sperm-binding protein 3): involved in, IBA
- ZP3L2 (zona pellucida sperm-binding protein 3-like): involved in, IBA; IEA

Identifier: GO:0035803
Parent terms: is a cellular process involved in reproduction in multicellular organism; part of oogenesis
